# steroid biosynthetic process

Organism: Drosophila melanogaster
Source: Gene Ontology annotations
Aspect: biological process
Evidence codes: IBA biological aspect of ancestor; IDA direct assay; IEA electronic annotation; IEP expression pattern; IMP mutant phenotype

The chemical reactions and pathways resulting in the formation of steroids, compounds with a 1,2,cyclopentanoperhydrophenanthrene nucleus; includes de novo formation and steroid interconversion by modification.

Genes annotated directly (3):
- sit (stuck in traffic): involved in, IMP PMID:27326933
- dare (defective in the avoidance of repellents): involved in, IDA PMID:10498693; IEP PMID:10498693; IBA
- CG7724 (uncharacterized protein): involved in, IEA

Further genes annotated to more specific terms (27):
CG3566, Npc1a, sad, GstE14, Mvk, Marf, CG11162, ecd, Hmgcr, spo, Cyp6t3, woc, shd, LBR, Pmvk, phtm, Npc2b, nvd, dib, sro, Npc2a, Mvd, mld, CG1998, usp,
CG6870, spok

Identifier: GO:0006694
Synonyms: steroid anabolism; steroid biosynthesis; steroid formation; steroid synthesis; steroidogenesis
Parent terms: is a steroid metabolic process; is a lipid biosynthetic process
Child terms with annotated genes: sterol biosynthetic process (21); ecdysteroid biosynthetic process (18)
